Organism: Homo sapiens
Source: Probes & Drugs

Targets (42):
- ABCB11 (ATP binding cassette subfamily B member 11): biochemical pActivity 4.26
- ADORA2A (adenosine A2a receptor): biochemical pActivity 4.62
- ADORA3 (adenosine A3 receptor): biochemical pActivity 5.28
- ADRA2C (adrenoceptor alpha 2C): biochemical pActivity 4.9
- ALK (ALK receptor tyrosine kinase): biochemical pActivity 6.75
- BTK (Bruton tyrosine kinase): biochemical pActivity 6.28
- CARS1 (cysteinyl-tRNA synthetase 1): biochemical pActivity 7.92
- CCKAR (cholecystokinin A receptor): biochemical pActivity 5.05
- CHRM2 (cholinergic receptor muscarinic 2): cellular pActivity 6.21
- CTSC (cathepsin C): covalent; biochemical pActivity 4.48
- DRD1 (dopamine receptor D1): cellular pActivity 4.57
- DRD2 (dopamine receptor D2): biochemical pActivity 5.15
- EGFR (epidermal growth factor receptor): inhibitor; covalent; biochemical pActivity 8.41; cellular pActivity 7.05; drug target
- EML4 (EMAP like 4): cellular pActivity 5.76
- ERBB2 (erb-b2 receptor tyrosine kinase 2): biochemical pActivity 8.33; cellular pActivity 7.62
- ERBB3 (erb-b2 receptor tyrosine kinase 3): biochemical pActivity 8.68
- GHSR (growth hormone secretagogue receptor): biochemical pActivity 4.92
- HRH3 (histamine receptor H3): biochemical pActivity 5.14
- HTR1A (5-hydroxytryptamine receptor 1A): cellular pActivity 6.15
- HTR2A (5-hydroxytryptamine receptor 2A): cellular pActivity 5.94
- HTR2B (5-hydroxytryptamine receptor 2B): cellular pActivity 6.08
- HTR2C (5-hydroxytryptamine receptor 2C): biochemical pActivity 6.43
- IGF1R (insulin like growth factor 1 receptor): cellular pActivity 6.25
- INSR (insulin receptor): biochemical pActivity 6.04; cellular pActivity 6.3
- JAK3 (Janus kinase 3): biochemical pActivity 7.45
- KCNH2 (potassium voltage-gated channel subfamily H member 2): biochemical pActivity 4.79; cellular pActivity 6.24
- KDM1A (lysine demethylase 1A): biochemical pActivity 5.4
- KDR (kinase insert domain receptor): biochemical pActivity 5.89
- MC3R (melanocortin 3 receptor): biochemical pActivity 4.95
- MLNR (motilin receptor): biochemical pActivity 5.17
- NQO2 (N-ribosyldihydronicotinamide:quinone dehydrogenase 2): biochemical pActivity 5.44
- OPRM1 (opioid receptor mu 1): biochemical pActivity 4.6
- PDE4D (phosphodiesterase 4D): biochemical pActivity 4.78
- PIP4K2C (phosphatidylinositol-5-phosphate 4-kinase type 2 gamma): biochemical pActivity 5.53
- RCOR1 (REST corepressor 1): biochemical pActivity 6.68
- REP: biochemical pActivity 5.49
- SLC6A2 (solute carrier family 6 member 2): biochemical pActivity 4.73
- SLC6A3 (solute carrier family 6 member 3): biochemical pActivity 4.77
- SLC6A4 (solute carrier family 6 member 4): biochemical pActivity 4.82
- TEC (tec protein tyrosine kinase): biochemical pActivity 6.49
- TNK2 (tyrosine kinase non receptor 2): biochemical pActivity 7.15
- VHL (von Hippel-Lindau tumor suppressor): biochemical pActivity 8.76

Compound: OSIMERTINIB
